GO term: RNA 2'-O-methyltransferase activity
Species: Dictyostelium discoideum
Database: Gene Ontology annotations
Description: Catalysis of the reaction: S-adenosyl-L-methionine + RNA = S-adenosyl-L-homocysteine + RNA containing 2'-O-methylribonucleotide.
Identifier: GO:0062105
Parent terms: is a O-methyltransferase activity; is a RNA methyltransferase activity
Child terms with annotated genes: rRNA (uridine-2'-O-ribose)-methyltransferase activity (3)
Aspect: molecular function
Evidence codes: IEA electronic annotation

Genes annotated directly (1):
- fsjC (rRNA methyltransferase): enables, IEA

Further genes annotated to more specific terms (2):
- fsjB (rRNA methyltransferase)
- DDB_G0277479 (hypothetical protein)
